Organism: Bos taurus
Source: Gene Ontology annotations
Aspect: biological process
Evidence codes: IEA electronic annotation; ISS sequence or structural similarity

Genes annotated directly (1):
- SLC25A39 (solute carrier family 25 member 39): involved in, ISS; IEA

GO term: glutathione import into mitochondrion
The process in which glutathione is transported from the cytosol into the mitochondrial matrix.
Identifier: GO:0160007
Parent terms: is a glutathione transmembrane transport
